GO term: pyrimidine-containing compound transmembrane transport
Species: Bos taurus
Database: Gene Ontology annotations
Description: The process in which a pyrimidine-containing compound is transported across a membrane. A pyrimidine-containing compound is any compound that contains pyrimidine or a formal derivative thereof.
Identifier: GO:0072531
Synonyms: pyrimidine-containing compound membrane transport
Parent terms: is a transmembrane transport; is a nitrogen compound transport
Child terms with annotated genes: uridine transmembrane transport (5); thiamine transmembrane transport (7); pyrimidine nucleobase transmembrane transport (3); pyrimidine nucleotide import into mitochondrion (2)
Aspect: biological process
Evidence codes: IEA electronic annotation

Genes annotated directly: involved in, IEA (4):
- SLC28A2 (solute carrier family 28 member 2)
- SLC28A3 (solute carrier family 28 member 3)
- SLC29A1 (solute carrier family 29 member 1)
- SLC29A2 (solute carrier family 29 member 2)

Further genes annotated to more specific terms (10):
- SLC19A2 (solute carrier family 19 member 2)
- SLC19A3 (solute carrier family 19 member 3)
- SLC22A1 (solute carrier family 22 member 1)
- SLC22A2 (solute carrier family 22 member 2)
- SLC25A19 (solute carrier family 25 member 19)
- SLC25A33 (solute carrier family 25 member 33)
- SLC25A36 (solute carrier family 25 member 36)
- SLC29A3 (solute carrier family 29 member 3)
- SLC44A4 (solute carrier family 44 member 4)
- SLC47A1 (solute carrier family 47 member 1)
